Organism: Saccharomyces cerevisiae S288C
Source: Saccharomyces Genome Database phenotype annotations

Genes whose perturbation gives this phenotype (1):
- PHO2 (Pho2p): null, classical genetics PMID:3303332

Phenotype: utilization of phosphorus source: decreased (phosphoric acid)
Parent terms: is a utilization of phosphorus source: decreased
